microRNA set: PLGLB1
Species: Homo sapiens
Database: miEAA, miRTarBase mature

microRNAs (8):
- hsa-miR-6849-3p
- hsa-miR-6765-3p
- hsa-miR-4284
- hsa-miR-544b
- hsa-miR-4293
- hsa-miR-7162-3p
- hsa-miR-3622a-3p
- hsa-miR-3622b-3p
